GO term: zinc ion import into Golgi lumen
Species: Homo sapiens
Database: Gene Ontology annotations
Description: The directed import of zinc(2+) from the cytosol across the Golgi membrane into the Golgi lumen.
Identifier: GO:1904257
Synonyms: cytosol to Golgi apparatus zinc transport; zinc II ion import across Golgi membrane; zinc ion import across Golgi membrane; zinc ion import into Golgi apparatus; zinc(2+) import across Golgi membrane
Parent terms: is a zinc ion import into organelle; is a cytosol to Golgi apparatus transport
Aspect: biological process
Evidence codes: IBA biological aspect of ancestor; IDA direct assay; IEA electronic annotation

Genes annotated directly (3):
- SLC30A5 (solute carrier family 30 member 5): involved in, IDA PMID:15525635; IDA PMID:15994300; IDA PMID:19366695; IDA PMID:32179649; 1 more
- SLC30A6 (solute carrier family 30 member 6): involved in, IDA PMID:15994300; IDA PMID:19366695; IDA PMID:32179649
- SLC30A7 (solute carrier family 30 member 7): involved in, IDA PMID:15525635; IDA PMID:15994300; IBA; IEA

Complexes and other annotated entities (1):
- ZNT5-ZNT6 proton-coupled zinc antiporter complex: involved in, IDA PMID:32179649
